Molybdenum
Homo sapiens, Harmonizome dataset HMDB Metabolites of Enzymes

A chromium group element atom that has formula Mo. (Chemical Entities of Biological Interest Ontology, CHEBI_28685)

Link: http://www.hmdb.ca/metabolites/HMDB01302
Set type: metabolite
Association: protein-metabolite associations by manual literature curation
Measurement: association by literature curation

Genes (7):
GPHN, SUOX, AOX1, MTARC2, MTARC1, XDH, MOCOS
